# glyoxylate reductase (NADH) activity

Organism: Aspergillus nidulans FGSC A4
Source: Gene Ontology annotations
Aspect: molecular function
Evidence codes: IEA electronic annotation

Catalysis of the reaction: glycolate + NAD+ = glyoxylate + NADH.

Genes annotated directly (1):
- ANIA_05030 (D-mandelate dehydrogenase-like dehydrogenase): enables, IEA

Identifier: GO:0047964
Parent terms: is a glyoxylate reductase activity
